Cell type: Quiescent T stem cell, Skin, Melanoma
Species: Homo sapiens
Database: CellMarker 2.0
Papers: Stem-like CD8 T cells mediate response of adoptive cell immunotherapy against human cancer. Science (New York, N.Y.) 2020 (PMID 33303615)
Tissue: Skin
Condition: Melanoma

Marker genes (7):
- CD27 (CD27 molecule): experiment (PMID 33303615)
- IL7R (interleukin 7 receptor): experiment (PMID 33303615)
- KLF2 (KLF transcription factor 2): experiment (PMID 33303615)
- LEF1 (lymphoid enhancer binding factor 1): experiment (PMID 33303615)
- S1PR1 (sphingosine-1-phosphate receptor 1): experiment (PMID 33303615)
- SELL (selectin L): experiment (PMID 33303615)
- TCF7 (transcription factor 7): experiment (PMID 33303615)
